Drugs and their targets in the Therapeutic Target Database (DSigDB)
Organism: Homo sapiens

CHEMBL336017: inhibitor of GRIN1
CHEMBL282003: inhibitor of GRIN1
AM-92016: inhibitor of GRIN1
glycine: antagonist of GRIN2A; drug s of GRIN2A
CHEMBL431029: antagonist of GRIN2A
UNII-B55T45AA8F: antagonist of GRIN2B; drug s of GRIN2B
CHEMBL321758: antagonist of GRIN2B
AC1L338E: antagonist of GRIN2B; drug s of GRIN2B
CHEMBL248875: inhibitor of GRIN2B
Sleeper peptide: inhibitor of GRIN2B
CHEMBL220775: inhibitor of GRIN2B
Traxoprodil: antagonist of GRIN2B; drug s of GRIN2B
Co 101244 hydrochloride: antagonist of GRIN2B
Ro 25-6981: antagonist of GRIN2B
UNII-Q85IYK36S4: antagonist of GRIN2B
Besonprodil: antagonist of GRIN2B; inhibitor of GRIN2B, GRIN1, GRIN2A; drug s of GRIN2B
CHEMBL333339: inhibitor of GRIN2B, GRIN1
4-benzyl-1-(2-phenoxyethyl)piperidine: inhibitor of GRIN2B, GRIN1
CHEMBL67249: inhibitor of GRIN2B, GRIN1
CHEMBL63200: inhibitor of GRIN2B, GRIN1
CHEMBL65119: inhibitor of GRIN2B, GRIN1
CHEMBL67196: inhibitor of GRIN2B, GRIN1
CHEMBL283775: inhibitor of GRIN2B, GRIN1
CHEMBL63924: inhibitor of GRIN2B, GRIN1
CHEMBL119100: inhibitor of GRIN2B, GRIN1
CHEMBL63146: inhibitor of GRIN2B, GRIN1
CHEMBL327075: inhibitor of GRIN2B, GRIN1
CHEMBL280111: inhibitor of GRIN2B, GRIN1
Eliprodil: inhibitor of GRIN2B, GRIN1
CHEMBL54778: inhibitor of GRIN2B, GRIN1
CHEMBL100870: inhibitor of GRIN2B, GRIN1
PHENCYCLIDINE: inhibitor of GRIN2B, GRIN1, GRIN2A
CHEMBL118969: inhibitor of GRIN2B, GRIN1, GRIN2A
CHEMBL81626: inhibitor of GRIN2B, GRIN1, GRIN2A
6-chloroquinoxaline-2,3-diol: inhibitor of GRIN2B, GRIN1, GRIN2A
CHEMBL42414: inhibitor of GRIN2B, GRIN1, GRIN2A
CHEMBL323335: inhibitor of GRIN2B, GRIN1, GRIN2A
CHEMBL104298: inhibitor of GRIN2B, GRIN1, GRIN2A
L-701,324: inhibitor of GRIN2B, GRIN1, GRIN2A
CHEMBL212694: inhibitor of GRIN2B, GRIN1, GRIN2A
